Organism: Mus musculus (genes given as human orthologs)
Source: Harmonizome dataset MPO Gene-Phenotype Associations
Set type: phenotype
Association: gene-phenotype associations from phenotyping studies of knockout mice
Measurement: association by various assays depending on phenotype

Genes (47):
- ABCG1 (ATP binding cassette subfamily G member 1)
- CARD9 (caspase recruitment domain family member 9)
- CCL13 (C-C motif chemokine ligand 13)
- CCR1 (C-C motif chemokine receptor 1)
- CCR2 (C-C motif chemokine receptor 2)
- CCR4 (C-C motif chemokine receptor 4)
- CD274 (CD274 molecule)
- CD300A (CD300a molecule)
- CD44 (CD44 molecule (IN blood group))
- CLEC4D (C-type lectin domain family 4 member D)
- CLEC4E (C-type lectin domain family 4 member E)
- CLEC6A (C-type lectin domain containing 6A)
- CLIC4 (CLIC family member 4)
- DUSP1 (dual specificity phosphatase 1)
- F3 (coagulation factor III, tissue factor)
- FASTK (Fas activated serine/threonine kinase)
- FCER1G (Fc epsilon receptor Ig)
- GPR34 (G protein-coupled receptor 34)
- GRN (granulin precursor)
- HSPB1 (heat shock protein family B (small) member 1)
- IDO2 (indoleamine 2,3-dioxygenase 2)
- IKBKG (inhibitor of nuclear factor kappa B kinase regulatory subunit gamma)
- IL17RB (interleukin 17 receptor B)
- IRAK4 (interleukin 1 receptor associated kinase 4)
- LEP (leptin)
- LEPR (leptin receptor)
- MMP28 (matrix metallopeptidase 28)
- MYD88 (MYD88 innate immune signal transduction adaptor)
- NOD1 (nucleotide binding oligomerization domain containing 1)
- PGLYRP1 (peptidoglycan recognition protein 1)
- PGLYRP2 (peptidoglycan recognition protein 2)
- PGLYRP3 (peptidoglycan recognition protein 3)
- PGLYRP4 (peptidoglycan recognition protein 4)
- PTPRC (protein tyrosine phosphatase receptor type C)
- RAG2 (recombination activating 2)
- RAMP1 (receptor activity modifying protein 1)
- SELPLG (selectin P ligand)
- SERPINB1 (serpin family B member 1)
- SIGIRR (single Ig and TIR domain containing)
- SLC37A4 (solute carrier family 37 member 4)
- TNF (tumor necrosis factor)
- TNFAIP3 (TNF alpha induced protein 3)
- TNFRSF12A (TNF receptor superfamily member 12A)
- TNFRSF1A (TNF receptor superfamily member 1A)
- TRPV1 (transient receptor potential cation channel subfamily V member 1)
- VDR (vitamin D receptor)
- ZC3H12A (zinc finger CCCH-type containing 12A)

Set: abnormal chemokine secretion
anomaly in the production or cellular release of any of the class of pro-inflammatory cytokines that attract and activate leukocytes (Mammalian Phenotype Ontology, MP_0008722)
Link: http://www.informatics.jax.org/searches/Phat.cgi?id=MP:0008722
